GO term: intestinal absorption
Species: Canis lupus familiaris
Database: Gene Ontology annotations
Description: A process in which nutrients are taken up from the contents of the intestine.
Identifier: GO:0050892
Parent terms: is a digestive system process
Child terms with annotated genes: intestinal lipid absorption (6); intestinal hexose absorption (3)
Aspect: biological process
Evidence codes: IEA electronic annotation; ISS sequence or structural similarity

Genes annotated directly (4):
- CD36 (CD36 molecule): involved in, IEA
- F11R (F11 receptor): involved in, IEA
- LEP (leptin): involved in, IEA; ISS
- TJP2 (tight junction protein 2): involved in, IEA

Further genes annotated to more specific terms (8):
- PLS1 (plastin 1)
- FABP2 (fatty acid binding protein 2)
- UGCG (UDP-glucose ceramide glucosyltransferase)
- VIL1 (villin 1)
- NPC1L1 (NPC1 like intracellular cholesterol transporter 1)
- EZR (ezrin)
- NPC1 (NPC intracellular cholesterol transporter 1)
- LIMA1 (LIM domain and actin binding 1)
